Cell type: Regulatory CD8+ T cell, Undefined
Species: Homo sapiens
Database: CellMarker 2.0
Cell Ontology: CL:0000795
Papers: Regulatory T cells and human disease. Clinical & developmental immunology 2008 (PMID 18317534)
Tissue: Undefined
Condition: normal

Marker genes (3):
- CD28 (CD28 molecule): review (PMID 18317534)
- CD8A (CD8 subunit alpha): reported as CD8; review (PMID 18317534)
- IL10 (interleukin 10): reported as IL-10; review (PMID 18317534)
